GOMF_CARBOHYDRATE_DERIVATIVE_BINDING
Mus musculus, MSigDB 2026.2.Mm, GO molecular function

carbohydrate derivative binding

Exact source: GO:0097367

Members (1900):
Ptch1, Arl5c, Ddx59, Gtpbp1, Uck2, Camk1g, Map3k4, Hspa1a, Rab6b, Arhgap35, Btaf1, Ttll9, Macroh2a1, Map3k10, Ighmbp2, Eras, Ephb2, Col5a1, Hmgb1, Sik1, Adamts1, Chd1, Atp9b, Vit, Tex14,
Septin4, Cdk10, Ddx3x, Pank3, Gnai2, Nlrp6, Selp, Brsk2, Pdk2, Acvr2b, Hdgf, Cdc42bpg, Sbk1, Pmvk, Tlr2, Agap3, Ccn2, Strada, Psg22, Dhx35, Sult2a7, Kif19b, Aak1, Hspa4, Vars2,
Txk, Stk32b, Uck1, Rnd1, Syn1, Rab4b, Mknk2, Eif4g1, Trex1, Wnk2, Col13a1, Atp11c, Acvrl1, Acvr1c, Fn1, Rnf146, Cdk11b, Ephb6, Gbp6, Stard9, Dguok, Ddx55, Tnfrsf11b, Mvk, Prkar2a,
Rhobtb1, Tnc, Srpk2, Tpsb2, Pank2, Septin5, Dhx34, Tyro3, Slc19a1, Psap, Rictor, Irgc, Taok1, Sult2a6, Katna1, Mtg1, Nos1, Fbp1, Cfhr2, Lig3, Fst, Sphk1, Prim1, Fgfbp3, Kif26a,
Aplf, Tgfbr3, Abca5, Prkar1a, Tubb5, Dhx36, Atp8a1, Rhoq, Rskr, Lrpap1, Trip13, Psg23, Abca3, Trit1, Flt3, Kif19a, Chil5, Ddx50, Rheb, Lgals4, Srl, Arhgap33os, Cnnm2, Rasd1, Myo10,
Lats2, Rab25, Hsp90b1, Rnase2b, Rps6ka5, Ighm, Scyl3, Mfn1, Polr1b, Hipk1, Acaca, Reg4, Map2k5, Shh, Csnk1g2, Thbs3, Rhob, Gclc, Myo3b, Ak9, Ctsk, Nlrp2, Sgk2, Smarca5, Igf1r,
H2bc21, Cct3, Impg2, Csnk1a1, Map2k7, Csnk2a2, Kif16b, Adamts15, Mark2, Hpse, N4bp2, Rab35, P2ry1, Gnat1, Ccn6, Camk1d, Map3k11, Fyn, Nkiras1, Vegfa, Mark4, Met, Csnk2a1, Rps6kc1, Atp5f1a,
Get3, Nvl, Kif24, Abca12, Prkacb, Gspt2, Hyou1, Iars2, Spast, Tkfc, Stk39, Cask, Septin14, Rasl12, Col23a1, Ube4b, Gnai3, Ola1, Ccn1, Blk, Araf, Rab13, Tdg, Map3k19, Lama1,
Ambp, Rab7, Prkaca, P2rx1, Myo1d, Sephs2, Vrk1, Map3k12, P2rx6, Abcg1, Ntrk2, Abcg4, Nadsyn1, Cmpk1, Gpaa1, Dhx9, Musk, Myh4, Rapgef2, Pde6g, Atp6v1b2, Rab40c, Ddx21, Csnk1g3, Ak8,
Prkcd, Vtn, Septin8, Fgf1, Atp13a5, Kif1b, Ficd, Cdk2, Kif13a, Aurkb, Alk, Flt4, Rab7b, Ret, Pglyrp4, Top1, Arl14, Lamc1, Runx1, Abca16, Gns, Pgk2, Syn2, Cdk1, Sdcbp,
Hspa5, Stk4, Thbs4, Rab3b, Npr2, Tesk2, Camk4, Eef1a2, Ugp2, Gm6882, Adgrb1, Rhot1, Kif3b, Adora1, Pms2, Pla2g5, Rfc4, Mink1, Atp2c1, Dhx29, Atad3a, Prkd2, Atp2b2, P2ry2, Pkm,
Lats1, Map3k15, Pdk3, Tdrd12, Ripk4, Fgfr4, Sik2, Arl5b, Arl9, Vrk3, Runx2, Arf3, Mars1, Tpk1, Adipoq, Abcc4, Slk, Helq, Rab3d, Urgcp, Prkcz, Ddx17, Xrcc1, Ercc6, Rab21,
Renbp, Mst1r, H1f4, Irgm2, Tgfbr2, Eefsec, Myo5c, Fgf10, Hspa2, Limk1, Gnat3, Ak6, Gfra2, Clec4g, Tie1, Glul, Atrx, Arf1, Tubb4a, Lig4, Yars2, Lgals2, Swap70, Iqca1, Glb1,
Septin10, Cct8l1, Ptpa, Eif2b1, Galk1, Gpnmb, Rimkla, Cdk12, Cilk1, Ndnf, Myh8, Abcc10, Ddx6, Kras, Jak3, Naip2, Septin11, Map3k6, Adamts5, Abca9, Nubp2, Rab3a, Itgam, Lrrtm4, Rab5a,
Wrnip1, Sele, Smchd1, Atp6v1a, Rab1b, Nek5, Nid1, Psmc6, Abca8b, Mcpt9, Liph, Prss34, Rab2a, Gucy2e, Mylk, Ercc6l2, Mapkapk2, Dhx30, Mastl, Sar1b, Tnk1, Mast2, Glud1, Gtpbp8, Septin2,
Nlrc4, Cnga2, Bmp7, Bsph1, Eif2ak4, Plk2, Pfkl, Ehd4, Mapk9, Dpep1, Ercc2, Hsd17b12, Alpk1, Atl3, Dhodh, Mapk14, Arfrp1, Rhebl1, Rem2, Scarb1, Alpk3, Pnpo, Vcp, Nr4a1, Ascc3,
Cftr, Myo6, Dut, Dhx37, Map2k6, Cdk16, Hars2, Jak1, Dnah9, Top2b, Irgm1, Hk2, Tyw1, Lpl, Rac2, Acacb, Pcsk6, Mcm2, Rab9, Ctss, Rragb, Raet1d, Pdcd5, Abca14, Gm45837,
Styk1, Adss2, Kif3c, Mfhas1, Ripk3, Gm4922, Rps6kb1, Sgk1, Psmc5, Ak4, Iigp1c, Snrk, Rnd3, Nars1, Hacl1, Fign, Rhot2, Dnaja3, Smoc2, Apob, Actc1, Sucla2, Atp8b4, Nat10, Chid1,
Cel, Dmc1, P2rx2, Ppip5k1, Yme1l1, Mpped2, Mapk3, Hspa9, Eif4a3l1, Gnl3l, Kif18a, Cnga3, Slit3, Fignl2, Chd8, Hk3, Bub1, Cdk4, Tubb3, Cct5, Nav2, Septin9, Map2k1, Eif2ak2, Thy1,
Atp13a2, Aoc1l3, Efl1, Grk5, Pde1c, Cdk8, Rab2b, Abcf2, Erbb2, Atp2b4, Eral1, Ddx41, Dclk3, Spon2, Mapk12, Kif17, Kif13b, Tubb1, Aplp1, Fancm, Arf2, Cda, Rad51b, Parp2, Eif4a3,
Katnal2, Atp8a2, Tssk5, Rtn4rl1, Sephs1, Dnm1, Ddx23, Tril, Gbp9, Grem1, Rab26, Rab22a, Tek, Gbp7, Insrr, Tnk2, Parp9, Mpo, Lpar4, Kif28, Ear2, Afg3l1, Dars2, Rfc2, Prkcg,
Wnk4, Camk2a, Stk35, Vwa8, Iigp1, Pip4k2b, Stk26, Ndufa13, Mcm8, Map3k7, Abcf3, Lars2, Cdkl2, Dcn, Ddx25, Akt3, Yars1, Tubb4b, Map2k3, Colq, Chek2, Smok2a, Dnah11, Eprs1, Mdk,
Enpp1, Tssk1, Prkg1, Rspo3, Chia1, Gars1, Atad5, Postn, Syn3, Abca4, Epha7, Dnah6, Abca17, Uhmk1, Prkx, Atp4a, Dnah12, Abl2, Acvr2a, Ksr2, Rnf112, Ddx51, Twf1, Cct7, Rhobtb2,
Hfm1, Rab6a, Rab24, Fignl1, Sars2, Aoc1l2, Gfpt1, 1810024B03Rik, Eif2s3y, Abcg3, Rerg, Mapk1, Nars2, Gckr, Gm5890, Fes, Dhx16, Acot12, Hspa1l, Pygl, Pdxk, Chd5, Pak4, Riok1, Dnaja4,
Ccl2, Gm7168, Nlk, Srpk3, Wars1, Myh3, Pif1, Myo5a, Wrn, Ran, Nell2, Diras2, Pim1, Aars1, Pank4, Tars3, Cplane2, Cct8, Smarcad1, Ulk2, Rhog, Ide, Rhov, Akap7, Ecm2,
Gsk3a, Tuba4a, Ralb, Manf, Naip6, Bub1b, Arl5a, Rab27b, Gfm2, Myh10, Tor3a, Dhx58, Supv3l1, Tk2, Abca13, Rock1, Fgf7, Rasl11b, Eef2, Pars2, Dus2, Epha10, Stk36, Gucy2g, Siglech,
Iyd, Afg3l2, Sult1c1, Gm5431, Mtg2, Mcm7, Epha1, Arl15, Kif7, Rspo2, Sult2a1, Adgrg1, Rab10, Camk1, Myh7b, Cd209a, Gbp5, Apoa5, Actn4, Epha3, Ctbs, Agap1, Katnal1, Myh14, Tbk1,
Ift27, Lgals9, P2rx7, Nell1, Defb34, Camk2g, Myh13, Qars1, Kifc5b, Dtymk, Atl2, Galk2, Wars2, Ddx52, Atp6v1b1, Cngb3, Anxa6, Eva1c, Dnah10, Grk4, Atp10b, Abcb6, Morc2b, P2rx5, Cad,
Bmpr1b, Arl2, Siglece, Map2k2, Dhx40, Slit2, Tlk1, Fgf12, Gimap8, Myo1c, Wee2, Abca15, Srprb, Gucy2f, Dag1, Rasl10b, Prkaa1, Zap70, Sgk3, Vnn1, Gimap7, Psmc3, Ccdc80, Coq8a, Cdkl1,
Cfap45, Npr1, Guf1, Abl1, Kif4, Tdrd9, Abcc1, Mkks, Ern2, Abcg8, Tars2, Pms1, Prnp, Riok2, Clec4f, Ep400, Slit1, Gla, Sting1, Sbk3, Ak7, Sell, Smc3, Dnah1, Tssk4,
Ephb3, Stk11, Csf1r, Defb15, Kif2a, Cdkl4, Samhd1, Afg2b, Drg2, Cct6a, Rragc, Arf5, Myh9, Gzmk, Trpm4, Dync2h1, Agrn, Abi3bp, Prkd3, Smc1a, Rit2, Ddx19a, St13, Diras1, Bpi,
Prpf4b, Ang4, Col25a1, Kif11, Srcap, Msh3, Ddr1, Pcca, Map3k8, Reg3d, Raf1, Atp2a2, Pglyrp3, Dnah7c, Extl2, Atp2b1, Ddx11, Aplp2, Siglecf, Ppp5c, Myh6, Morc2a, Hunk, Brsk1, Rrad,
Pfkfb2, Irak3, Chuk, Rhoa, Gimap3, 9930111J21Rik1, Camk2d, Ucp1, Arl1, Oxgr1, Msh4, Lars1, Map4k3, Rab28, Dnah7a, Serpinc1, Carns1, Sbp, Smc2, Bbs10, Eftud2, Rps6ka1, Dnah2, Pnck, Mark3,
Fpgs, Syk, Pglyrp1, Aars2, Zranb3, Gm12185, Srr, Mthfd1, Thg1l, Lmtk2, Rab27a, Nubp1, Grk2, Atp13a4, Mamdc2, Ddx49, Fibcd1, Rbks, Smarca4, Sema5a, Adck1, Rhou, Atp12a, Dyrk3, Dhx57,
Nrbp2, Plk1, Kif5c, Sik3, Cdk7, Rab29, Obscn, Chi3l1, Ddx10, Epha4, Msh5, Cxcl10, Mylk3, Rras2, Cit, Tec, Cfh, Ern1, Nek8, Kdr, Pskh1, Pfkfb3, Septin3, Cdc123, Kalrn,
Tnxb, Pi4k2a, Ddx56, Mmaa, Csk, Trem2, Ddx39a, Myo18b, Arf4, Nmur2, Pfkfb1, Tgtp1, Dctpp1, Trpv1, Tmem184a, Rab14, Gnl3, Rab19, Vps4a, Sult2a8, Col2a1, Ptn, Gpi1, Pkn3, Smok3a,
Rab1a, Ctsl, Crispld2, Arl4d, Rab33b, Myo9b, Nav3, Mat2a, Cngb1, Gm266, Arl16, Kif6, Frk, Riok3, Cd22, Nos3, Blm, Rab32, Sult2a3, Gbp3, Kif12, Chit1, Septin7, Epha2, Mat1a,
Mcm6, Camk2b, Eif5b, Pink1, Tubd1, Prps1, Rab9b, Psma1, Gnal, Ruvbl1, Srp54a, Polq, Gucy2c, Hspa14, Sfrp1, Ephb4, Rab40b, Tufm, Defb42, Arl3, Map3k2, Rala, Abcc3, Eif4a2, Pdgfra,
Gmppb, Abca2, Cdk13, Reg3b, Pdpk1, Rit1, Dync1li1, Nsf, Tubg1, Recql5, Sult2a5, Hspa4l, Gch1, Kcnj8, Mief1, Atp2c2, Mras, Upf1, Gtpbp2, Atp2a3, Cdk19, Fgf14, Pikfyve, P2rx3, Nek10,
Gfm1, Rigi, Rhobtb3, Ehd3, Stk32c, Comp, Abcc5, Stk17b, Lrrk1, Rabl2, Ak5, Gbp10, Dclk1, Mapkapk5, Map3k20, Gm4841, Tyk2, Arl4c, Rasd2, Prps2, Nlrp3, Rps6ka6, Papola, Ear10, Mcm5,
Cts3, Rap2c, Mccc1, Tube1, Egflam, Abcd2, Rab11b, Stk38l, Trp53rkb, Pdk4, Stk38, Pak1, Uckl1, Lig1, Fgr, Ercc6l, Cyb5r3, Drosha, Lamc2, Abcg2, Mfn2, Gnl1, Cd14, Mthfs, Sbpl,
Fgfr3, Ryr1, Cdk14, Fgfr1, Amhr2, Gtpbp6, Epdr1, Cct6b, Aldh18a1, Myo1f, Tuba1a, Atp11a, Noa1, Kif3a, Arl13b, Pdik1l, Rab20, Ppcdc, Gss, Ddr2, Ercc3, Kif15, Map4k1, Eif2b2, Atp1a4,
Tap2, Fer, Ros1, Map3k9, Grem2, Gnai1, Gbp4, Tuba1b, Bcs1l, Gsk3b, Abca6, Itm2b, Insr, Stk33, Gnas, Ctsb, Rab4a, Abcb7, Ptafr, Stk31, Dpysl3, Myo3a, Clpb, Mcm4, Grk6,
Pan3, Epha8, Prkag2, Abcb1b, Hcar2, Rab37, Col11a1, Pigu, Cdc42bpa, Naip1, Bmpr1a, Map3k14, Gbp2, Mknk1, Pak3, Kifc2, Rab38, Atp8b5, Rasl10a, Nos2, Eif2s3x, Itpr3, Vars1, Ddx3y, Aatk,
Nrk, Defb19, Scyl1, Igtp, Rapgef4, Hspa1b, Ntrk1, Mapk4, Abcb9, D1Pas1, Gucy2d, Atad2, Ddx27, Map2k4, Rac1, Ankk1, Rad51, Smoc1, Ifi47, Camkk1, Ddx54, Ppip5k2, Psmc4, Chek1, Camkk2,
Itk, Twnk, Gimd1, Xrcc2, Chd7, Chd4, Ddx43, Prkch, Nek4, Atp8b2, Pfkm, Mast1, Csnk1e, Chst15, Dmbt1, Kifc1, Pex6, Ptk2, Dalrd3, Aoc1, Mthfsl, Gak, Hipk2, Hspe1-rs1, Ksr1,
Matk, Gm17949, Hao1, Igfals, Rngtt, Pcolce, Pde6h, Kif2b, Caprin1, Runx3, Rars2, Ulk1, Ttbk2, Sbk2, Rap1b, Pim2, Map3k1, Chordc1, Tgtp2, Lmtk3, Pak5, Abcc12, Cerkl, Ninj1, Irak1,
Plk5, Abcb11, Atp8b1, Ang, Gm5157, Ripk1, Acvr1b, Tnni3k, Dhx8, Atp2b3, Mapk8, Adss1, Bpifa2, Msh2, Srp54c, Chd6, Cdk17, Orc1, Cars2, Ctsm, Pkmyt1, Ppt1, Ntrk3, Rasl2-9, Vil1,
Oas2, Coasy, Myh1, Tars1, Cdc42bpb, Rab33a, Pnp2, Irak4, Rab34, Mthfd1l, Chrd, Gimap6, Abcg5, Hsph1, Ddx4, Stradb, Prkcb, Ccn3, Tgfbr3l, Dnah3, Src, Dyrk1b, Clpx, Ddx1, Ddx18,
Camp, Npm1, Abcb1a, Map3k13, Atp5f1b, Ippk, Apaf1, Clk1, Abcc2, Flt1, Map4k5, Abcc8, Bmp4, Cct2, Trpm2, Rabl3, Tesk1, Dnah7b, Prkag3, Tap1, Cdk15, Myo18a, Atp13a1, Mos, Cdk20,
Nlrp1a, Cdk9, Csnk1d, Mapk6, Mapk15, Mylk2, Gvin1, Chil3, Nod2, Kif5b, Dnah8, Ulk4, Nrtn, Gimap5, Hbs1l, Elp1, Psmb4, Opa1, Lpar1, Mcm3, Myo1b, Jchain, Nek9, Pigt, Pomk,
Lsg1, Dnaja1, Ears2, Clk2, Gtpbp3, Lbp, Rad51c, Dstyk, Pnp, Abca1, Gimap9, Arl4a, Pdk1, Rab43, Kif14, Pex1, Rab39b, Dapk1, Sult1a1, Defb21, Rab5c, Hsp90ab1, Tpp1, Ripk2, Tnik,
Rps6ka3, Smarcal1, Fgfr2, Chil6, Eng, Mag, Haspin, Alpk2, Rab39, Nme3, Myo1a, Ttn, Clec3b, Suclg1, Nuak1, Oxsr1, Septin12, Atp13a3, Ltk, Gbp8, Dnm1l, Rps6kl1, Prkd1, 1700009N14Rik, Popdc3,
Myh15, Dnajc27, Rapgefl1, Arl8a, Gtpbp4, Ttbk1, Rock2, Popdc1, Pim3, Aurkc, Septin6, Atp2a1, Aprt, Shprh, Rap2a, Fbn1, Ddx31, Ndor1, Smarca2, Trpm6, Rnasel, F2, Myo15b, Rfc1, Cxcl13,
Ddx60, Pygm, Nf1, Uba2, Dhx38, Rragd, Epha6, Ltf, Rab5b, Dnm2, Clp1, Myo1g, Stk16, Pde4a, H1f1, Csnk1g1, Dmpk, Rab8a, Hspe1, Ada, Tubb2b, Chtf18, Hsp90aa1, Pglyrp2, Hbegf,
Xrcc3, Trpm7, Cdc42, Abcb5, Rab30, Rnd2, Dnaja2, Snrnp200, Helz, Slc2a3, Arl10, Afg1l, Pf4, 4930544G11Rik, Farsa, Kif20b, Rab44, Hk1, Rnase2a, Smc4, Ctsg, Rab8b, Kif5a, Tubb2a, Aarsd1,
Akt1, Gbp2b, Dck, Hspd1, Gm7358, Lonp2, Naip5, Kif23, Impg1, Sftpd, Cfhr4, Ilk, Rhoj, Arl6, Recql, Dclk2, Stkld1, Tor1b, Apoe, Gm6176, Wnk3, Nme7, Limk2, Trib3, Smc1b,
Nuak2, Kif18b, Eif4a1, Bbs12, Abcc9, Tor4a, Hcn1, Psmc2, Rem1, Ly96, Fbh1, Fcgr4, Map3k21, Ptprs, Clec4a4, Lonp1, Rapgef3, Pck2, Ear1, Clk3, Tssk6, Ang2, Nras, Mlkl, Abcb8,
Ttk, Tuba1c, Fcna, Ndufv1, Ulbp1, Plekha8, Wnk1, Ikbke, Dnah5, P2ry4, Phkg1, Sars1, Nme2, Myo1h, Nt5c2, Afg2a, Trio, Gm7356, Taok2, Nek6, Drg1, Dhx33, Kif20a, Map3k3, Dapk3,
Iars1, Hspa8, Rps6ka4, Acss1, Hnrnpu, Psmc1, Cma2, Hkdc1, Wee1, Ephb1, Bmx, Ptprf, Cenpe, Pask, Stk25, Pxk, Mdn1, Cct4, Ptk6, Tubg2, Myh7, Kcnj1, Prkaa2, Bms1, Agap2,
Kars1, Rspo1, Mapk10, Rhoh, Ppia, Rhod, Mapkapk3, Mrgpra1, Kif1c, Cnga1, Chd1l, Sar1a, Rab17, Rars1, Ehd1, Spock2, Ddx24, Atp1a3, Rraga, Gtpbp10, Ust, Mtrr, Rab42, Mertk, Taok3,
Psg17, Fcnb, Ddx19b, Mak, Myo19, Dync1h1, Tor1a, Chd2, Chka, Ccl5, Cd6, Adamtsl5, Grk1, Speg, Phkg2, Cdk5, Myo16, Lipi, Nubpl, BC051665, Rab31, Pak6, Sult2a4, Nod1, Rfc5,
Prkce, Bsph2, Ang6, Grk3, Mlh1, Mylk4, Gem, Cars1, Myo7a, Cd33, Ttf2, Plk3, Gck, Kif9, L1cam, Arl8b, Hells, Dnhd1, Pfkfb4, Lamb1, Dapk2, Popdc2, Furin, Abcd3, Abcd1,
Nlrp1b, Chd9, Yes1, Lrrk2, Ar, Arf6, Gnaz, Nek3, Nkiras2, Lysmd3, Rhof, Akt2, Elane, Ythdc2, Srpk1, Fcsk, Ak1, Por, Rab18, Papss2, Ccn4, Map3k5, Dyrk2, Epha5, Rhoc,
Pde5a, Itpk1, Il2, Zranb2, Cdkl3, Aoc1l1, Rad54b, Tgm2, Mars2, Ddx20, Tk1, Iqca1l, Srpra, Abcc6, Ak3, Twsg1, Tuba8, Tubb6, Itm2c, Lipc, Kif21b, Abcd4, Pebp1, Mok, Gspt1,
Rap1a, Rasl11a, Mtpap, Bmpr2, Spock3, Rimklb, Pfkp, Rad54l2, Hck, Pla2g2d, Bckdk, Polr2b, Guk1, Ak2, Dyrk1a, Hltf, Myh2, Abcb10, Ror2, Fkbp4, Kif2c, Ovgp1, Gnao1, Stk40, Cdk6,
Ino80, Twf2, Rergl, Hipk4, Tssk3, Gmps, Cln6, App, Atp10a, Myo15a, Fbln7, Itpr1, Prkg2, Fgfrl1, Mlh3, Myo9a, Acvr1, Nek7, Abca7, Pcolce2, Hpf1, Pcx, Spg7, Egfr, Ass1,
Trap1, Msh6, Mmp7, Mapk7, Gnat2, Gart, Gnl2, Gltp, Oas3, Kif22, Stk3, Kif1a, Mtif2, Kifc3, Vps4b, Thbs1, Pde11a, Casp4, Rrm1, Eef2k, Oard1, F830016B08Rik, Prkar1b, Ehd2, Smok2b,
Myo7b, Pck1, Ciita, Tlk2, 4921509C19Rik, Rad51d, Abca8a, Cracr2a, Stk32a, Mstn, Sult2a2, Scyl2, Suclg2, Ulk3, Col5a3, Pkn1, Atad2b, Gimap1, Hras, Papss1, Clip3, Abcb4, Dhx15, Ddx42, Ear14,
Btk, Fars2, Nek2, Prelp, Atp7b, Lck, Rab3c, Rasef, Top2a, Plk4, Cdc7, Lgr4, Srms, Prkag1, Ddx5, Pde10a, Stk10, Ager, Dcakd, Pde4d, Chd3, Pde4b, Recql4, Kit, Ang5,
Rabl6, Reg3g, Myo1e, Arl13a, Rpl22, Nek11, Arl11, Abcf1, Rad54l, Rps6kb2, Hars1, Prkca, Ceacam2, Ccn5, Mcm9, Pkdcc, Dnm3, Pnpla3, Prss57, Clec4e, Atp7a, Prkar2b, Trim23, Ucp2, Aurka,
Myo5b, Jak2, Dnah17, Rtel1, Myh11, Irak2, Tcp1, Rab11a, Nme1, Gimap4, Tgfbr1, Prps1l3, Rap2b, Prkci, Kif21a, Tssk2, Zfp207, Smarca1, Mark1, Clk4, Dyrk4, Siglecg, Map4k2, Cps1, Ddx47,
Aifm1, Rtn4r, Pkn2, Rab12, Dars1, Hao2, Pik3r4, Ear6, Atp9a, Cts8, Rac3, Cnga4, Slc22a5, Braf, Erbb4, Eef1a1, Erbb3, Efemp2, Bmp2k, Gap43, Cdk18, 2300002M23Rik, Kif27, Hspa13, Cnbd2,
Ptprc, Chil4, P2rx4, Nek1, Pdgfrb, Kcnj11, Pgk1, Ddx46, Dicer1, Brip1, Rab15, Skic2, Tubal3, Ddx28, Gfpt2, Pbk, Smok3b, Polr3b, Axl, Pak2, Ikbkb, Cln3, Mapk13, Farsb, Nim1k,
Ptk2b, Serpine2, Smok3c, Camkv, Spo11, Ddx39b, Eif4a3l2, Kif26b, Hpse2, Hipk3, Bgn, Septin1, Slc12a4, Rab23, Atp11b, Mast3, Atad1, Stk24, Tor2a, Tlr4, Dnah14, Ctsj, Khk, Atp1a1, Eif2ak1,
Eif2ak3, Rab36, Map4k4, Ruvbl2, Rps6ka2, Rras, Melk, Lyn, Pank1, Mapk11, Abce1, Adgre5, Mcmdc2, Ifih1, Atp1a2, Mast4, Prkcq, Hrg, Cdkl5, Rpl29, Zg16, Mtrex, Atl1, Atp8b3, Vrk2
